# epithelial cell line

Organism: Homo sapiens
Source: Harmonizome dataset TISSUES Curated Tissue Protein Expression Evidence Scores
Set type: tissue
Association: protein-tissue associations by integrating evidence from manual literature curation
Measurement: association by literature curation

Genes (25):
BRI3, CBLC, CD47, CNPY2, CTSE, EMCN, ENTPD4, HLA-E, LGALS3, MUC17, NAA15, PLAAT4, PPHLN1, PQBP1, PRSS1, RAMAC, RARRES2, RIPK2, RRP7A, TACC1, TMCO1, TP53, TSHR, UBE2E3, VMA12
